Organism: Gallus gallus
Source: Gene Ontology annotations
Aspect: biological process
Evidence codes: ISS sequence or structural similarity

Genes annotated directly (1):
- EPHA7 (EPH receptor A7): involved in, ISS

Further genes annotated to more specific terms (2):
CHP1, PTK2

GO term: regulation of protein autophosphorylation
Any process that modulates the frequency, rate or extent of addition of the phosphorylation by a protein of one or more of its own residues.
Identifier: GO:0031952
Synonyms: regulation of protein amino acid autophosphorylation
Parent terms: is a regulation of protein phosphorylation
Regulates: regulates protein autophosphorylation
Child terms with annotated genes: negative regulation of protein autophosphorylation (2)
